Huntington's disease-like 1
Homo sapiens, Rat Genome Database disease ontology annotations

A prion disease that is characterized by a phenocopy of Huntington disease (unwanted choreatic movements, behavioral and psychiatric disturbances and dementia) that has material basis in autosomal dominant inheritance of 8 extra octapeptide repeats in the prion protein (PRNP) gene on chromosome 20p13.

Identifier: DOID:0090103
Synonyms: early-onset prion disease with prominent psychiatric features; HDL1; HLN1; Huntington disease-like 1; Huntington-Like Neurodegenerative Disorder 1; Huntington-Like Neurodegenerative Disorder, Autosomal Dominant
Parent terms: is a Huntington's disease; is a prion disease
Evidence codes: EXP inferred from experiment; IAGP association of genotype and phenotype

Genes annotated directly (1):
- PRNP (prion protein (Kanno blood group)): EXP from CTD; IAGP from OMIM; IAGP from ClinVar PMID:10050890; 11 more
